periventricular stratum of r2BM
Mus musculus (genes given as human orthologs), Harmonizome dataset Allen Brain Atlas Adult Mouse Brain Tissue Gene Expression Profiles

Set type: tissue
Association: gene-tissue associations by differential expression of gene across tissues
Measurement: gene expression by in situ hybridization

High expression (794):
RNF103, MECOM, EMX2, RLN3, IFT70B, C1QB, PRPF40B, KIF26A, ABCB8, TCN2, DCHS1, EPGN, WDR17, DGAT1, RNF166, FRAT2, FAM227A, LIMD1, VCAM1, CRISP1, MTHFD2L, EOGT, GLTPD2, NOM1, LAX1,
ST6GALNAC2, KRT18, CD36, GNG5, SLC28A3, OVCH2, CORIN, CEP63, WRAP53, YBX1, PTGR2, SPAG4, TPPP2, OSBPL1A, TSPAN32, HTR2C, DRC11, SPATC1L, GRM6, NEURL2, SLC2A1, ABHD2, IRX4, SLC31A1, USP19,
CCDC125, MARK1, SEMA3B, SOX5, TMEM120A, RSPH3, SPATA24, EGFLAM, PHKB, TMEM205, EYA2, LHX4, DVL1, IGDCC3, OIT3, SCRIB, OTOR, ADH1C, CLPSL2, HNRNPA2B1, ACBD7, FOXC1, SMPDL3A, CLCN7, OR4C45,
ABO, SGO1, IDH2, PLPPR1, DENND2B, ASCC1, DNAH14, SBK3, TMEM232, UCN, OSM, ERLIN2, SERPINB7, BLTP1, NPC2, GM2A, TMEM204, ZNF275, COLGALT1, MINPP1, APOE, PRPS2, VPS4B, ECI1, DECR2,
NEURL1B, TERF2, CLDN1, AP3M1, COBLL1, SRSF9, SDHB, ZFYVE16, TSPAN33, SMARCA5, RGS5, WDHD1, DGKQ, TJP3, VSIG10, SPAG16, RRM1, PRR18, LRRC46, NPM3, SAPCD2, TAB3, PCDHB11, CFL1, FOXA3,
ZFP69, CAB39L, CACNA2D4, TINAG, SS18, SUMO3, NEK3, CERT1, PYGO1, NBEAL2, SMG6, MCCC1, WDR54, TTC12, FHIP1A, KDM2B, SYCP2, S100A8, CD3E, RLIM, ACAD8, OCA2, ERGIC1, GNPDA2, OAS1,
CLIC6, PRKAA2, LY6G5B, NFYA, FRMD4A, BPIFB2, TMEM41B, PARP4, FGFR3, EFS, BLOC1S1, RNASET2, PBXIP1, MSX1, PTCHD1, STEAP4, PANK4, HSPA5, ZNF397, ARMC2, ACSL5, GEMIN6, MAPK15, CPNE3, MAP4K2,
APEX1, CYP2E1, KCNK7, GPATCH8, ECRG4, HOXC9, PSMB11, CA14, ZBTB4, TUBD1, DSTYK, LOC100129924, GPR62, C4orf17, SYNJ2BP, FMO4, GRK2, ACSL1, GPN3, ORMDL2, CPA2, ODAD1, CMTM7, KLF2, GLB1L3,
CMA1, TCIM, CENPP, CARMIL3, IGFBP2, TEAD4, TEX46, PFKFB4, MTRFR, TRAPPC1, DHX9, PBLD, FIGN, NMB, SLCO6A1, DIO1, SLC6A1, WFDC8, ARV1, ZSCAN29, TMEM72, FAM13C, RNF7, NAP1L3, CCND3,
DNAAF3, COMTD1, FRY, SYT4, SOD3, PDPN, TPH2, MEP1A, QNG1, SLC25A38, HEPHL1, ALKBH1, TSEN15, HDAC10, ELAVL1, NPPC, ETFB, ACADL, CRAT, MAGEE1, PAMR1, GABPA, SLC24A5, WDR77, MYBPH,
KMT2E, ZNF558, ATG2B, GP1BB, CGNL1, ASB14, SMAP2, MIA, LTBP3, ANTKMT, RAD9B, PPP1R16A, PCDHGA3, CLDN4, RAB4B, CFAP44, TMEM33, RRAGC, OR1D2, NELFB, NUDT11, PLXNB3, ECH1, MICOS10, BTNL2,
ACACB, ARMH1, KCP, TCF23, PDCD6, LETM1, AK7, TRPM3, CDH8, MFAP4, SST, ALPL, CCDC38, ANKRD24, C19orf44, HEMK1, OOEP, SLC4A5, TMCO1, TRUB1, PLIN2, GFRAL, SHOC1, DNAJA4, HYOU1,
LTAP1, ALOX12, CAPN13, CNDP1, TMEM67, TRAPPC11, ELOVL7, IZUMO1, TRHDE, SNRNP35, COL11A2, ALDH6A1, NUFIP1, IQCK, USP22, PPFIBP2, LCN9, RNF217, PARN, IRX3, GRAP, LRRC36, DEF8, ATL3, NUBP2,
CHRNA7, SIGLEC8, LSM14A, CCDC178, LAMP3, GHRL, SERPINF1, WDR64, VAT1L, POLR3A, SDCBP, BIRC6, RNF185, EIF5A, SMIM23, CYP20A1, NTRK1, MGAT4B, CDH5, TSPAN6, PRSS41, CDADC1, AVPR2, PDGFRA, REC8,
RNF111, OR56A3, VPS36, CTSC, C18orf54, IFT43, TAF7L, OR52D1, CTNNAL1, SLC35H1, GYS2, VWA5B1, ATP6AP1, GPAT3, RPRD1A, UGDH, SLC16A6, EIF4EBP3, IGFBP7, HIGD2A, PALM2AKAP2, CLDN23, TLCD3A, ALLC, PIPOX,
ZFX, CLCC1, HSPH1, ZNF112, C14orf93, COQ4, CHSY1, POLD4, MAB21L1, FBXL19, AP3S2, HSD17B12, LIMK2, COX11, KIFC3, PDGFRB, LOC100505767, HS6ST2, ELAVL2, LRPAP1, PRKRA, TDRD5, BTBD16, ZNF764, TBC1D9,
SOX9, CYBA, TMED10, SGPL1, TAFAZZIN, LMO1, PDSS1, DNAJC1, P2RY14, CTSV, DNAI4, MOV10L1, LSMEM1, INO80D, AMBP, RAVER1, FANCM, SPZ1, BBX, RAG2, ACAA2, MOB4, EBF2, RPL26, PSMA6,
STARD10, DENND4C, SUPT5H, MKKS, HAPLN2, LEO1, TRPM7, RGS13, UBAP2, LARS1, POLR1C, DNAI3, GALNTL6, RNF14, GCNT3, TEKT1, PJA1, EXOC4, DYNLT4, LAMB1, PLA2G2D, SAXO4, PPA2, ST8SIA4, CPT1A,
IVD, SPATA18, IFITM5, RHOC, NEMP2, IGF1, FBXL13, HDAC6, IFT88, RPL17, CD74, RCN2, MZF1, VWA3A, MNMIP1, SKIDA1, KDM4D, PSME3IP1, ZC3H8, MR1, CMTM2, STAG2, DEPTOR, NPC1, RDH10,
DISP2, SUSD2, PCYT2, LCTL, SPTSSB, SORBS3, YIPF6, MLST8, COG5, HCAR2, LONP1, MIMS1, TOR3A, ERICH6B, CLCN5, BOD1, MRGPRG, CCNYL1, MEPE, MYO1E, P4HTM, VAV2, ADIPOQ, TRIM63, PGGT1B,
RBM4, POLH, TMEM61, FAM76B, RAB11B, SRFBP1, FLT1, NCCRP1, POFUT1, FOLR1, ESAM, PDGFRL, CHD9, MAP2K7, SERPINB12, ZNF566, SGMS1, KCNMB1, CHURC1, CES4A, IL17D, PRSS21, FXYD1, STARD13, TYW2,
MROH9, RPS17, KIAA0040, CFAP95, HOXC6, MMP28, NFKBIL1, FLYWCH2, ZSWIM8, CXCR4, SLC35B1, GNS, MRPL13, VIT, HYAL3, RALGAPB, RALGPS1, SNRPD3, FAU, CST3, CDH17, PNMA8B, NIBAN2, RHOD, DDX3Y,
CD82, COL4A5, SMCO2, LRRC47, DCTN4, SPRY3, CEPT1, MCRIP1, CCSER1, LRRC63, TMPRSS11A, SUCLA2, NUCB1, SNAP47, ACE, STARD4, MOCS2, ECI2, DDX49, RIDA, COPB2, TREM2, SARAF, PKD2L1, NUP37,
AKNAD1, ZNF76, FGD5, ARHGAP12, EPAS1, STEAP1, DOK1, C16orf90, DCT, BBOX1, CTNNA1, EPHA2, RPL31, CFAP77, TMEM101, WDR43, CENPK, STARD5, TMEM212, POLR3K, KCNA2, CFLAR, PRPS1L1, RBPJ, TRAPPC8,
INPP5F, MAPKAP1, TMX1, MED12, PTCHD3, HOXB13, BAHCC1, UQCC6, AMPD3, TSPO, CHID1, DMAC2L, C2CD4C, HSP90B1, FARSB, ACTR6, SLC16A2, ANKUB1, MCOLN1, NDP, KIFC2, COX7B, CCDC177, TMT1A, SPA17,
SYT6, C1orf50, PYCR1, TMEM221, BPNT2, SLC25A36, PAIP2, ZP3, N4BP3, VAPB, PPIB, DEPDC5, FGFR2, LONP2, ENPP5, FOXJ1, AQP1, RERE, IP6K1, SELENON, SEMA4C, SYN3, PCDHA11, CLPS, EMB,
ATG9B, CRIP3, RPS27L, SPAG6, TNFSF13, CLPB, ATP11C, OR52B4, FAM3B, SLC32A1, CLDN2, SLC37A2, ARL2BP, USP40, OR4N5, SLC35G2, HIGD1A, WDR86, CASP2, ABCA12, WFDC2, WASHC5, ENTPD2, NDRG2, ADAMTS6,
NRSN1, PDIA6, MTERF3, ZC3H6, PEMT, CCNL1, SUCLG2, FAM229B, TCTA, ZHX1, IQCF1, RILP, PREX2, ZBTB2, WIPI2, ALDH5A1, AXDND1, S100A1, DCAF11, CCL28, ACTR1B, KATNB1, LRRC14B, CLTRN, KPNA6,
GPRC5C, SLC23A2, NINL, SPIC, SV2A, SOX2, TRIB3, RING1, SMARCC2, SLC17A8, ALDH9A1, CXCR2, CD164, TRPC7, RNH1, C8B, FLNA, COL4A1, C1QC, DUSP12, TFF3, KXD1, KLHL22, GSTO1, PON3,
SPTSSA, TNS2, RGMA, TLN1, TMEM126A, TNFSF13B, CCER1, RYR3, TXNIP, TP53, BPNT1, COG7, UTP15, CTRL, SMPX, SHBG, ITGA11, LNPK, GANAB, CD38, USH1C, MICALL2, KIF24, PSMC3, DNALI1,
SNX32, GCKR, TRIP13, CLOCK, YARS2, DNAAF9, SLC71A2, PARP10, PRDM2, CACFD1, MRFAP1, DDX25, SLC25A10, HPGD, RAB8B, GSPT1, MMRN1, FAM149A, ATG3, PDE7A, SOSTDC1, STX16, PAX7, CHRNA5, UNC80,
SNX6, FAM193A, HSPBP1, HK3, UBE2D2, MAEL, NAT2, TRMT2B, SLC22A17, ANGPTL4, ATP6V1G3, CAPG, ZUP1, OXA1L, EPHX1, DACH1, CUL4B, SDSL, VAMP3

Low expression (612):
OR1I1, SYNGR4, PHTF2, USP15, ICAM2, POU4F2, ZPLD1, NEU3, ZBTB35, PCDHGB2, FNDC7, CBX2, DERL2, DHX32, GABRA5, MED25, CD79A, ATP23, FCRL1, RNPS1, SLC50A1, SGCA, SERTAD2, ESRP1, CEP290,
SH2D4B, HS2ST1, TEP1, NUDT9, HSD17B1, UNG, PRSS37, MTMR2, TIAM2, TOR1B, PLEKHF1, NOL11, BET1L, MIMS2, AADAT, NANP, LOC728637, DUSP4, ABTB2, CERS6, RRM2, FAM131A, HTRA4, FZD1, WDR19,
MCHR1, ORC6, NXNL1, SMC5, VRK2, ROR1, EPC2, ESRP2, SCAMP2, UBA7, MCCC2, CYP4A22, TRIAP1, CCDC9, HK2, ROBO2, APOH, PAH, MED26, ZCCHC24, TMEM88, CCDC33, MALSU1, METTL4, OSBPL10,
NMI, MRPS21, SP6, FBXL20, ZNF317, KLF9, NOC2L, CSTPP1, TGM4, BCL2L11, EMID1, FBXO47, PRICKLE2, RAB27A, RSPH6A, ZGRF1, LUC7L, YIPF4, PCSK2, CCR5, KATNA1, CCDC154, GET4, GPR155, PI16,
GUCD1, EGLN2, EXTL3, MTG2, PRR23A, CDCA5, NUFIP2, DDX56, ITPRIP, CCDC12, SLC30A8, MIDN, KLHL10, DELE1, CD302, MFAP3, SOWAHD, TWF1, CDC20, ZNF467, FTSJ1, HHIPL1, ZNF583, SPEM1, POLR3H,
CAMK2B, GTF2E2, TSLIG3A, KNG1, CALHM6, GUF1, CWC27, DKKL1, HOGA1, TRMT10C, GPR34, FGL2, DDX54, VPS53, IGF2BP2, SERPINA6, CD28, TTC8, ATF7IP2, PHTF1, RNASEH2B, C8G, SYNDIG1L, RBM20, XXYLT1,
IL17RD, PLXND1, ABCE1, XPO7, SACK1A, PLEKHA1, GNG10, PIWIL1, CASP3, CIDEC, GRHL1, XYLB, CCDC134, TNFRSF25, POLR3C, HOXC8, ZFP36, CPT1C, RASL10A, IRF2, YPEL3, RUNX1T1, WDR13, ANGPTL2, RBM17,
NFXL1, IL31RA, SLAMF6, RCSD1, C8A, CNBP, ZDHHC6, TERT, PIK3CG, NSMCE4A, REEP6, CCSAP, KRT1, OR52B2, RFX7, POLR2H, SF3B3, RPS6KB1, HEG1, CDCP1, CGRRF1, IL17B, TENT4B, SCAMP4, UBE2Q2,
FNDC11, INPP5B, ZFAT, TMEM196, SELE, OBSCN, SSC5D, SMC2, PPP3R1, MARK3, CEACAM19, CHCHD2, KY, VSIG4, BANP, INSM1, TLCD4, LRRC56, CALML5, B3GALT2, NFE2, H1-2, RBKS, SFXN2, RGS19,
RNASEH2A, SLC25A20, FAM228A, PLA2G15, SYPL2, SMG8, SPP2, C1orf35, NXT1, HMGXB3, NANS, EIF4EBP2, CD151, PFDN1, NEB, TXN2, NLRP4, IP6K3, SH3BP2, CLHC1, CDX1, SACK1F, CACTIN, DNASE2B, LZTS1,
HAUS7, FGG, MCOLN2, FAM110A, CCDC169, SPEM2, PARP3, CETN2, CD53, RTL1, RNF126, NUDT13, RPL18A, MRGPRX1, DGKH, TBX2, MDFI, ZFAND2B, MRPL38, MSTN, OXGR1, MRPL51, A1CF, DMRT2, CSN3,
TOR1A, YIPF7, SLC41A1, MYL1, TMEM161B, SMIM24, EIF1AD, CALHM2, CCHCR1, SLC35B3, GGT7, RALY, UBR7, XRCC6, PHF23, MPLKIP, PLEKHD1, GBA2, ARHGDIB, GDNF, MAZ, TEKT3, CRLF1, GRM4, SEMA6B,
PRSS27, RFX2, ARHGEF26, IKZF3, MB21D2, EEPD1, PXDN, NAGS, TBX19, EBNA1BP2, RPAP2, TEX38, HRAS, NSD1, ARR3, GPR137C, COL23A1, NETO2, SERPINF2, ZNF282, TRH, DVL2, PPIL4, KIF2B, STAMBP,
MAN2A2, ORAI3, C2orf69, USP1, KCTD15, ECD, U2AF2, AEBP2, SORCS2, MYNN, LHX2, POLR3GL, DSC1, TMEM38B, INCA1, FRAS1, PLEKHO2, SPON2, IQCE, SWSAP1, SLC52A2, AGPAT5, SNX2, LARP4B, UBE2W,
ERN1, GNB1, PFKP, PRADC1, CWC25, HTR7, ZC3H18, SHARPIN, EIF3M, SPATA9, RSPO3, ILF2, HORMAD2, PLIN5, KCNS2, RAD54L2, TIA1, CNTF, YPEL1, PDZD8, HTRA3, BKGD, HAUS1, PAQR3, GBP4,
PLCH2, PCDHA12, CHST4, SDHAF2, NAPRT, SSH1, SLC44A4, TEX55, POLR1D, COPE, CFAP119, JAG1, LRFN4, APOBEC3B, ERLEC1, CDC40, RIOK2, SOST, C11orf68, BICDL1, THEM5, ASRGL1, PIGA, UPK2, SEC22A,
RAB23, ROMO1, ANAPC13, RBM12, APPBP2, TMA16, ARAF, BRICD5, MTMR6, HRH3, ICAM4, MPP3, SIX2, GPR132, ETV1, DNM2, NAALAD2, ARPC2, ETFBKMT, PRR5, GALNT13, TASP1, DAB1, NCAN, PHYHIP,
POLR1B, GPBAR1, TMEM64, SMC4, TCF20, BABAM2, LAMB3, ANAPC11, CPT1B, RAB38, ACTL7A, PSMD10, MEF2A, DHX38, GPR152, ARID4B, AQP7, RNASE10, NEK2, VPS37C, CHMP3, SERPINB2, SIRT7, NEK7, RBPJL,
CCDC166, HPGDS, DCTPP1, FAM32A, RWDD4, HSD17B4, OR51F2, TCP1, ADAM11, PCDHGB4, TGM5, FAM111A, E2F8, SLC12A4, PPP2CA, HACD4, APOA2, FMO2, SCGB1A1, CCL20, MED30, CASR, SMPD4, GCM1, PCDHB3,
CREM, ZGPAT, PIP4K2A, NUP58, ST6GALNAC1, NARS2, NSL1, AXIN2, PPP1R26, F2RL1, RAB27B, APBA2, DCTN5, DERL1, THAP12, FLAD1, HEYL, SFTPD, ADGRB1, MUC13, LIPM, DNAJC28, BSN, PCDHGB5, MRPL36,
LRRC32, HNRNPM, MICAL1, ITIH1, COL7A1, SPTBN4, GMNC, VCPKMT, PDE8B, TMEM164, NCBP1, HS3ST1, CXCL13, CRY2, NOC4L, ORC4, IL12A, PPP6R2, ILKAP, SHISA4, CASTOR1, KIF3B, RECQL, XCR1, ZDHHC4,
POPDC1, STEEP1, NOL8, NTMT1, ZNF383, SMARCE1, ZPR1, RAD54B, SMIM7, ABHD16A, SLC23A1, ORC1, KRT39, ADCY10, NHSL1, LIMA1, WDR45B, LRG1, DMRT3, RRP12, GMPR2, CRABP2, FAM167B, PARP9, THBS1,
IL12B, ESCO2, LRRC2, FAM78A, MS4A1, KCTD2, DUS1L, INTS7, DDIT4, ARL8A, MAPKAPK5, DIRAS2, HYCC2, SLC41A2, SIL1, PLP2, PRM3, PRSS33, SDS, C19orf81, PTRH2, INTS13, ST3GAL2, HNRNPAB, CWC15,
GPT, GLE1, PCNX1, CAMKK2, SHLD2, SEMA4B, GPR21, LTB4R, SLC33A2, CHP2, STOX1, NINJ2, ZNF22, LCMT2, ABL2, PPP2R2C, TRIB2, C1orf162, TES, ZNF334, RAB39B, TRARG1, EXOC3L2, SLC17A7, ACSM3,
SF3B1, ADAM2, NT5C, G6PC2, BAMBI, SOFU1, WDR62, SETDB2, NNMT, TSC2, FAM89B, DNASE1L3
